Organism: Macaca mulatta
Source: Gene Ontology annotations
Aspect: cellular component
Evidence codes: IEA electronic annotation

Genes annotated directly (2):
- PDZD8 (PDZ domain containing 8): is active in, IEA | located in, IEA
- ZFYVE27 (zinc finger FYVE-type containing 27): is active in, IEA

GO term: endoplasmic reticulum-lysosome membrane contact site
An organelle membrane contact site between the endoplasmic reticulum membrane and the lysosomal membrane.
Identifier: GO:7770052
Synonyms: ER-lysosome contact site; ER-lysosome MCS; lysosome-ER membrane contact site
Parent terms: is a endoplasmic reticulum-vacuole membrane contact site; is a endoplasmic reticulum-endolysosomal membrane contact site
